Organism: Bos taurus
Source: Gene Ontology annotations
Aspect: biological process
Evidence codes: IBA biological aspect of ancestor

Genes annotated directly (1):
- GAP43 (growth associated protein 43): involved in, IBA

Further genes annotated to more specific terms (3):
- ROBO1 (roundabout guidance receptor 1)
- ROBO2 (roundabout guidance receptor 2)
- ROBO3 (roundabout guidance receptor 3)

GO term: axon choice point recognition
The recognition of molecules at a choice point by an axon growth cone; at a choice point the growth cone determines the direction of its future growth.
Identifier: GO:0016198
Parent terms: is a neuron recognition; part of axon guidance
Child terms with annotated genes: axon midline choice point recognition (3)
